Organism: Homo sapiens
Source: Enrichr library DepMap WG CRISPR Screens Sanger CellLines 2019
Set type: genes whose CRISPR knockout reduces the fitness of a cancer cell line
Resource: https://depmap.org/

Genes (512):
ABHD17A ACIN1 ACLY ACTB ACTR8 ADAT3 AGK AGR3 AIRIM AKTIP AMY1B ANKRD49 ANLN ARF1 ARFRP1 ARL1 ARMCX6 ASCC3 ASH2L ATP2B1 ATP5F1B ATP5F1C ATP5ME ATP5MGL ATP5MJ
ATP5PB ATP5PD ATP5PO BAP1 BARD1 BCS1L C4BPB C9orf78 CCAR1 CCDC12 CCDC172 CCDC174 CCDC63 CCDC86 CCNB1 CCNC CCNL1 CCT6B CDAN1 CDIN1 CDIPT CDX2 CENATAC CEP192 CFAP20
CFAP96 CFHR3 CFL1 CHD1 CHD4 CHORDC1 CIAO2A CIMAP3 CIRSR CIT CKS2 CLASRP CMC1 CMTR1 CNOT9 COA5 COG1 COG4 COG7 COQ3 COQ4 COX10 COX6B1 COXFA4 CSNK2A1
CTAGE9 CTNNB1 CTSS CTU1 CTU2 CUL1 CWF19L2 CXXC1 CYCS DAXX DCP2 DCTN4 DDA1 DDX1 DDX51 DDX55 DEFB125 DEFB129 DEPDC1B DHPS DHX35 DIDO1 DIS3 DLST DMAC1
DNAAF10 DNAJA1 DNAJB11 DNAJC11 DNAJC9 DNLZ DNM1L DOHH DPPA3 DPY30 DROSHA DUSP22 EAPP EED EEF1G EIF4E3 ELOF1 ELP2 ELP5 ELP6 EMC2 EMC3 EMC7 ENO1 ENSA
EXOC1 EXOC2 EXOC5 F11R FAM204A FAM50A FAM86C1P FAM91A1 FAR2 FASN FDXR FMC1-LUC7L2 FNTB FPGS FTH1 FUBP1 FURIN FXYD6 G2E3 GAPDH GAR1 GART GATB GBE1 GEMIN2
GET1 GET3 GET4 GFM1 GJA1 GML GNAQ GNB1L GNG11 GOLPH3L GOLT1B GOSR1 GPATCH1 GPHRA GPI GSTA5 GTF2H2 GTF2H3 GTF2IRD2B GTF3C3 GTF3C4 GTF3C5 GZMA H2AC18 H2AC19
H2AZ1 H2BC5 H4C11 HMGN5 HNRNPA2B1 HNRNPD HNRNPM HORMAD1 HSCB HSD17B12 HSP90B1 HTR3C HUS1 HUWE1 HYDIN ICOS IFNA21 IFNGR1 IFNL2 IGF1R IL7 IMMT IMPDH2 INO80B INTS10
INTS12 INTS15 IRS2 KANSL1 KDM8 KGD4 KIF14 KIF20A KNTC1 KRTAP4-8 KRTAP5-8 KTI12 LAGE3 LCN1 LEF1 LENG1 LENG8 LGALS9 LIMS4 LIN28B LRPPRC LRRC37A3 LSM10 LSM14A LUZP6
MAD1L1 MAD2L1BP MANSC4 MARCHF5 MARS2 MATR3 MBTPS1 MBTPS2 MCL1 MCMBP MCMDC2 MCPH1 MCTS1 MED19 MED26 MED29 METAP1 METAP2 MICOS10 MIS18A MIX23 MLST8 MMS19 MOCS3 MPPE1
MRPL10 MRPL11 MRPL14 MRPL17 MRPL18 MRPL21 MRPL23 MRPL32 MRPL35 MRPL37 MRPL38 MRPL39 MRPL4 MRPL41 MRPL43 MRPL44 MRPL46 MRPL47 MRPL50 MRPL51 MRPL57 MRPL58 MRPS11 MRPS16 MRPS18A
MRPS25 MRPS33 MRPS34 MRPS6 MSTO1 MTERF4 MTFMT MTHFD1 MTRF1 MTRF1L MVD NAA30 NAA35 NAF1 NAMPT NARS2 NDOR1 NDUFA3 NDUFA6 NDUFAB1 NDUFAF1 NDUFAF3 NDUFB6 NDUFC2 NDUFS2
NDUFS5 NDUFS7 NDUFV1 NMT1 NOC4L NOL11 NOLC1 NOP2 NOP53 NT5C3A NUDCD3 NUMA1 NUP42 NUP58 NXF2 NXT1 OGDH OIP5 ORC3 ORC5 OSBP OSTC OTUD4 OXA1L PA2G4
PAF1 PAICS PAXBP1 PCDHA8 PDCL3 PELO PFDN1 PFDN4 PFDN5 PFN1 PGAM1 PITRM1 PNMA6A POC1B-GALNT4 POLR1D POLR1E POLR1G POLR2M POLRMT POU5F1 PPAT PPIE PPP1R15B PPP2CA PRB1
PRKRIP1 PRP4K PRPF39 PSMD8 PSPC1 PTAR1 PTMA PTMS QRSL1 RAB6A RAD9A RAP1A RAP1B RARS2 RB1CC1 RBM10 RBM28 RBM48 RFC1 RFK RMI1 RMND1 RNF168 RNF8 RPL29
RPN2 RPS19BP1 RRAGA RTCB RTN4IP1 RUMY4 RWDD4 S100G SARS2 SASS6 SCAP SCGB1C1 SDHB SDHD SEC62 SERBP1 SINHCAF SKAP2 SLC16A1 SLC25A5 SLC2A1 SLC30A9 SLC31A1 SLC33A1 SLC39A10
SLIRP SMG7 SMS SNRPC SNX6 SOD2 SPIC SRF SRP72 SRPRB SSBP1 STARD6 STARD7 STRIP1 STT3A SUCLA2 SUMO2 SUPT4H1 SURF6 SUZ12 TACC3 TAF13 TAF1D TAF2 TAF8
TAFAZZIN TAMM41 TAS2R19 TCEAL7 TCERG1 TCP11X2 TDP2 TELO2 TFAM THG1L TIGD4 TIMM22 TIMM50 TLK2 TLR8 TM9SF2 TM9SF3 TMEM216 TMEM242 TMEM258 TMSB15A TMSB4Y TMX2 TOE1 TOMM20
TPI1 TPK1 TPRKB TRA2B TRIP13 TRMT11 TRMT61A TRPM7 TSEN15 TSEN2 TSEN34 TSLIG2 TTC4 TTF2 TUBB4B TUFM TVP23C-CDRT4 TXNRD1 TYMS UBE2D2 UBE2H UBE2N UBR5 UBXN2B UCHL5
UNC45A UPK3BL1 UQCRB UQCRC1 UQCRQ URM1 UROD USP1 VCX VMA12 VMA22 VPS13D VPS26A VPS52 VPS53 WAPL WBP1 WBP4 WDR46 WDR48 WDR74 YEATS4 YTHDF2 YY1 ZNF141
ZNF221 ZNF236 ZNF32 ZNF441 ZNF486 ZNF559 ZNF574 ZNF69 ZNF705D ZNF83 ZNHIT6 ZZZ3

Gene list: COLO 320HSR
